Relations of Homo sapiens PLEKHF1 in curated interaction databases, through Pathway Commons

PLEKHF1 interacts with CAVIN2 (IntAct/BioGRID) [PMID 32296183]; CHIC2 (IntAct/BioGRID) [PMID 32296183]; KIFBP (IntAct/BioGRID/HPRD) [PMID 16189514]; L3MBTL3 (IntAct/BioGRID) [PMID 25416956, 32296183]; NHLRC2 (BioGRID) [PMID 30397336]; NPM2 (IntAct/BioGRID) [PMID 32296183]; POTEI (BioGRID) [PMID 33961781]; TNFAIP8 (IntAct/BioGRID) [PMID 32296183]; TNNT1 (IntAct/BioGRID/HPRD) [PMID 16189514].